Disease: Brown-Vialetto-Van Laere syndrome 1
Species: Rattus norvegicus
Database: Alliance of Genome Resources disease annotations
Description: A Brown-Vialetto-Van Laere syndrome that is characterized by progressive bulbar palsy with sensorineural deafness that has material basis in homozygous or compound heterozygous mutation in the C20ORF54 gene (SLC52A3) on chromosome 20p13.
Identifier: DOID:0080785
Synonyms: BVVLS1
Parent terms: is a Brown-Vialetto-Van Laere syndrome; is a autosomal recessive disease
Evidence codes: IEA electronic annotation

Associated genes (1):
- Slc52a3 (solute carrier family 52 member 3): implicated via orthology, IEA based on SLC52A3 (Hsa)
